Capra falconeri: curated Gene Ontology annotations
Source: UniProt-GOA
Evidence codes: ISS sequence or structural similarity

mitochondrial inner membrane (cellular component, GO:0005743)
- MT-CYB (Cytochrome b): located in, ISS
